Organism: Drosophila melanogaster
Source: FlyBase phenotype annotations (phenotypic class, or the anatomical structure affected)

Genes whose perturbation gives this phenotype (6):
- aux (auxilin): aux<R927G> (larval stage) PMID:40178224
- Col4a1 (Collagen type IV alpha 1): Col4a1<DTS-L11> PMID:2168167
- fldA (flight defective A at 46C): fldA<1>
- mt:CoI: mt:CoI<T300I> (female, heat sensitive) PMID:30772175
- Pink1 (PTEN-induced putative kinase 1): Pink1<B9> (adult stage) PMID:37481943; Pink1<B9> (adult stage) PMID:33966044
- Synj (Synaptojanin): Synj<R258Q> (larval stage) PMID:40178224

Phenotype: mitochondrial membrane
